Gene list: BL1836 (CAMK4)
Species: Homo sapiens
Database: Harmonizome dataset NURSA Protein Complexes
Set type: protein complex
Association: protein-protein complex associations by identification of protein in complex recovered using IP-MS
Measurement: protein complex by immuno-precipitation followed by mass spectrometry

Genes (49):
CCT2 CCT3 CCT4 CCT8 CDC73 CLTC DCD DDB1 DRC11 DSG1 EEF1A1 EEF1A2 EIF3C EIF4A2 FHL3 HNRNPU HSP90AA1 HSP90AB1 HSPA1B HSPA1L HSPA2 HSPA5 HSPA6 HSPA8 HSPB1
LMNA LYZ NDRG1 PCBP2 PCBP3 PCMT1 RAB33B RAB35 RAD51 RYR2 S100A7 SAR1A SEC31A TAX1BP1 THEMIS TRIM21 TRIP13 TUBA1C TUBA3E TUBB TUBB2A TUBB4B TUBB6 VIM
